# TERF1 (telomeric repeat binding factor 1)

Organism: Homo sapiens
Source: ChEA3 tissue library, circulatory
Content: genes co-expressed with the factor in samples of this tissue

Co-expressed genes (300):
ZNF506, SCAF11, BCLAF3, CDKL5, TUT4, KRABD5, SGK3, AC073333.1, SPDYE1, RP11-153M7.3, PTGR2, C4orf36, MYSM1, ACADSB, HLA-L, ACSM2B, STK3, ZNF519, GPR82, VPS36, CCDC66, SPDYE16, AC009060.1, TMEM161B, HELB,
ZNF655, FRA10AC1, RP11-33B1.1, FTO, SREK1, ZEB2, ZNF431, ZNF37BP, DELEC1, DHX36, SERPINA10, PHC3, KIN, GPR155, DLEU1, GABPB2, LHFPL5, YAF2, RP11-386I23.1, PCDHA4, FAM47E, ARHGAP15, PUS7L, INTS6, NPIPB4,
ACSBG1, ZNF326, CCDC30, ZNF37A, PARP15, ZNF708, ZNF480, LRRC37BP1, ZC3H11D, KLRD1, CLEC4E, REL, ODF2L, PIAS1, AC109486.1, ADGRE2, ZNF383, ZNF774, BLOC1S6, BMS1P1, ATXN7, RP11-226E21.4, MBD5, ZNF675, OPRM1,
OLA1P3, GK5, ZNF791, MTO1, ZNF440, TMEM45A, HTN1, RNPC3, TRIM52, ZNF347, EPPIN, C2CD3, SLC25A16, SPDYE5, CTD-2554C21.2, SPN, KIAA2012, WHAMMP3, YIPF4, PFN1P2, CYSLTR1, TRAPPC6B, EFCAB6, MGAT4C, WFDC1,
DDHD1, PDE6A, GOLGA2P5, CCDC200, CCDC122, SFMBT2, TEX9, ZNF793, C2orf92, ZNF439, LYRM7, AGO3, CFAP69, C5AR2, HLA-DQA1, KLF8, NEGR1, APOL4, C2orf81, N4BP2L2, ZDHHC17, L2HGDH, ZNF154, ZNF529, GLB1L3,
RGMA, SPATA6L, SLC35A3, CLN5, RBMS1, CYB5R4, ZNF233, NWD1, CD38, NAIP, THAP5, GATAD1, USF3, CATSPER2, USP15, FAM221A, USP8, ALG11, C3orf62, UBN2, ZNF814, RP11-455G16.1, TYW5, ZNF141, ARID1B,
FAM13B, RPAP2, FAM241A, FGF13, MPV17L, NIBAN3, SYT15, USP49, ZNF44, ATP10B, CTD-2311M21.2, NEDD4, LECT2, SLC35E3, CCDC125, RAB21, AL136097.1, UNC13C, POU5F2, BBIP1, DMAC2L, ADGRG2, CYB5R5, ORC4, ATXN3,
CYP46A1, BRAF, RP4-533D7.3, C4BPB, MUC20, RP11-484L7.2, THAP6, WDPCP, SPEF2, WDFY2, C21orf91, VAMP4, GALR1, AL023806.1, SACK1F, MTRFR, PPP2R2B, CARINH, NPAP1, ZDHHC15, ADH4, REV3L, PCDH15, LASP1NB, NXNL2,
EYS, ZBTB25, ZNF546, ADCY2, TCEANC2, LRRTM2, SHISA9, MAGI2, NPIPB5, GSG1, PRRG4, CFL1P1, NUFIP2, ZNF621, SNX13, RP11-308D16.2, TPH2, SRGAP3, B4GALNT2, TIGD1, TRAPPC3L, ZNF283, OR11A1, STK33, TMC2,
MYO1F, SAG, DTWD2, C6orf163, ZSCAN30, IKZF3, RASEF, ZNF800, ALG13, ZNF736, SCLT1, NOPCHAP1, MORC4, ASPA, AP3B2, RP11-1023L17.1, PATL2, DENND1B, DYNAP, TMEM236, SSBP2, AKR1B15, KYNU, CPN2, ZNF891,
TTC34, POLR1HASP, MAF, TBC1D8B, NUDT16L2P, KPNA5, SHPRH, TET2, CCDC7, SOS1, SETDB2, ZNF280D, KCNB1, OPHN1, ZBTB44, ZNF562, DPY19L2P2, UGT1A1, IYD, AHI1, KANSL1L, PAPOLA, FAR2P2, ANXA13, POLK,
ASB4, ZBTB20, PLCE1, ZNF611, XKR4, GCSAML, ZNF605, AP002962.1, SLC14A2, SLCO2B1, PRDM5, MED28, USP45, POLR2J3, PPHLN1, TAB3, RAP1A, SPIB, ABHD12B, DOK6, NCKAP1L, OR7D2, AC092881.1, KCNV1, CD180
